# nuclear localization sequence binding

Organism: Homo sapiens
Source: Harmonizome dataset GO Molecular Function Annotations 2025
Set type: molecular function
Association: gene-molecular function associations from curated gene annotations
Measurement: association by literature curation

Interacting selectively and non-covalently with a nuclear localization sequence, a specific peptide sequence that acts as a signal to localize the protein within the nucleus. (Gene Ontology, GO_0008139)

Genes (24):
IPO5, NUP214, POM121L2, NUP98, KPNA3, KPNA4, POM121, NPAP1, NUP153, RANBP6, IPO4, TNPO2, CABP1, KPNA5, NFKBIA, C6orf89, KPNA6, KPNA2, KPNA1, NUP58, KPNA7, POM121C, KPNB1, TNPO1

Link: http://amigo.geneontology.org/amigo/term/GO:0008139
